# liver cirrhosis

Organism: Rattus norvegicus
Source: Alliance of Genome Resources disease annotations
Evidence codes: IDA direct assay; IEA electronic annotation; IEP expression pattern; IMP mutant phenotype

Liver disease in which the normal microcirculation, the gross vascular anatomy, and the hepatic architecture have been variably destroyed and altered with fibrous septa surrounding regenerated or regenerating parenchymal nodules.

Associated genes (295):
- Pdgfb: marker, IEP PMID:22539040; IEP PMID:22407906
- Pdgfd (platelet derived growth factor D): marker, IEP PMID:17397961
- Pdxk: marker, IEP PMID:3225873
- Lpcat2: marker, IEP PMID:23851051
- Cdh1: marker, IEP PMID:29323718
- Plaur: marker via orthology, IEA based on PLAUR (Hsa)
- Axin1: marker via orthology, IEA based on AXIN1 (Hsa)
- Mif: marker, IEP PMID:14706927
- Mapk3: marker, IEP PMID:27396351
- Tlr3: implicated via orthology, IEA based on TLR3 (Hsa)
- Ifnl3: implicated via orthology, IEA based on IFNL3 (Hsa)
- Spp1: implicated, IDA PMID:16221502
- Spint1: marker, IEP PMID:15086199
- Nos3: marker, IEP PMID:10535886; IEP PMID:17481668; IEP PMID:17918268 | implicated, IDA PMID:12759254
- Gpt: marker, IEP PMID:22706148 | marker via orthology, IEA based on GPT (Hsa)
- Azgp1: marker via orthology, IEA based on AZGP1 (Hsa) | marker, IEP PMID:26902423
- Lep: implicated, IMP PMID:20509998
- Arg1: marker, IEP PMID:11931836
- F2: marker via orthology, IEA based on F2 (Hsa)
- Igf2: marker via orthology, IEA based on IGF2 (Hsa)
- Akap12: marker, IEP PMID:23925424
- Lpcat1: marker, IEP PMID:23851051
- Adm (adrenomedullin): marker, IEP PMID:16713642
- Cd36: marker via orthology, IEA based on CD36 (Hsa)
- Rida: implicated, IDA PMID:23075396
- Idua: marker, IEP PMID:6875476
- Lepr (leptin receptor): marker, IEP PMID:23886859
- Smo: implicated, IMP PMID:22994359
- Cyp7a1: implicated, IMP PMID:15521018
- Rela (RELA proto-oncogene, NF-kB subunit): marker, IEP PMID:32626927
- Lgals3: marker, IEP PMID:12646584 | marker via orthology, IEA based on LGALS3 (Hsa)
- Il6: marker, IEP PMID:24383550; IEP PMID:30346985
- Tgfb1: marker, IEP PMID:30243650; IEP PMID:16009107; IEP PMID:30092114 | marker via orthology, IEA based on TGFB1 (Hsa)
- Fas: marker, IEP PMID:17105443
- Ifna4l1: implicated via orthology, IEA based on IFNA2 (Hsa)
- LOC120103158: implicated via orthology, IEA based on IFNA2 (Hsa)
- Casp12: marker, IEP PMID:16092975
- Hfe: implicated via orthology, IEA based on HFE (Hsa)
- LOC120103162: implicated via orthology, IEA based on IFNA2 (Hsa)
- Cpeb1: marker via orthology, IEA based on CPEB1 (Hsa)
- RT1-Ha: implicated via orthology, IEA based on HLA-DPA1 (Hsa)
- Bcl2: marker, IEP PMID:17938867 | implicated, IDA PMID:24218972
- Mas1: marker, IEP PMID:19793108
- Cpeb4: marker via orthology, IEA based on CPEB4 (Hsa)
- Itgb3: implicated via orthology, IEA based on ITGB3 (Hsa)
- Ccnd2: marker via orthology, IEA based on CCND2 (Hsa)
- Mir21: marker, IEP PMID:30419452; IEP PMID:27320964 | marker via orthology, IEA based on MIR21 (Hsa)
- Cd163: marker via orthology, IEA based on CD163 (Hsa)
- Xrcc1: implicated via orthology, IEA based on XRCC1 (Hsa)
- Ccl2: marker, IEP PMID:32626927; IEP PMID:19144177; IEP PMID:28437891 | implicated via orthology, IEA based on CCL2 (Hsa)
- LOC120103159: implicated via orthology, IEA based on IFNA2 (Hsa)
- Mmp13: implicated, IDA PMID:10623612
- Gli3: marker via orthology, IEA based on GLI3 (Hsa)
- Thpol1: marker via orthology, IEA based on THPO (Hsa) | marker, IEP PMID:9794189
- Adrb2: marker, IEP PMID:19785950
- Adrb3: marker, IEP PMID:19785950
- Hmox1: implicated, IDA PMID:19554654
- Sod2: implicated via orthology, IEA based on SOD2 (Hsa)
- Cenpc (centromere protein C): implicated via orthology, IEA based on CENPC (Hsa)
- Ptk2: marker, IEP PMID:15378782
- Ccn4: marker, IEP PMID:24600972
- Pdgfra: implicated, IDA PMID:17382907
- Il33: marker via orthology, IEA based on IL33 (Hsa)
- Timp1: marker, IEP PMID:8707259
- Pgf: marker via orthology, IEA based on PGF (Hsa) | marker, IEP PMID:17935226
- Col1a1: marker, IEP PMID:16009107; IEP PMID:23958495; IEP PMID:30346985 | implicated, IMP PMID:20818932; IDA PMID:22706148
- Fgg: marker, IEP PMID:17054587
- Mir146a: marker via orthology, IEA based on MIR146A (Hsa)
- Tfpi: implicated via orthology, IEA based on TFPI (Hsa)
- Il1b: marker, IEP PMID:32626927; IEP PMID:24383550
- Gsn: marker, IEP PMID:14574581
- Abcb4: implicated via orthology, IEA based on ABCB4 (Hsa)
- Cdk2: marker, IEP PMID:16534847
- Rxra: implicated via orthology, IEA based on RXRA (Hsa)
- Gclc: implicated, IMP PMID:22942279
- Il21: marker via orthology, IEA based on IL21 (Hsa)
- Mmp2: marker, IEP PMID:23411180
- Focad: implicated via orthology, IEA based on focad (Dre)
- Dbh: marker, IEP PMID:18457899
- Ptgs2: implicated via orthology, IEA based on PTGS2 (Hsa)
- Itih4: marker via orthology, IEA based on ITIH4 (Hsa)
- Il18bp: marker via orthology, IEA based on IL18BP (Hsa)
- Muc17: marker, IEP PMID:22172882
- RT1-Ba: implicated via orthology, IEA based on HLA-DQA1 (Hsa)
- Ifna4: implicated via orthology, IEA based on IFNA2 (Hsa)
- Serpinh1: marker via orthology, IEA based on SERPINH1 (Hsa)
- Skil: marker, IEP PMID:19189315
- Mir155: marker via orthology, IEA based on MIR155 (Hsa)
- Glul: marker via orthology, IEA based on GLUL (Hsa)
- Ece1: marker, IEP PMID:16170464
- Vdr: implicated via orthology, IEA based on VDR (Hsa)
- Vash1 (vasohibin 1): marker via orthology, IEA based on VASH1 (Hsa)
- Ass1: marker, IEP PMID:19914391
- Alb: marker via orthology, IEA based on ALB (Hsa) | marker, IEP PMID:30346985
- Cps1: marker, IEP PMID:17539997
- Ccr1l1: marker via orthology, IEA based on CCR1 (Hsa)
- Adar (adenosine deaminase, RNA-specific): implicated via orthology, IEA based on ADAR (Hsa)
- Thbd: marker, IEP PMID:21112949
- Serpine1: implicated via orthology, IEA based on SERPINE1 (Hsa)
- Arg2 (arginase 2): marker, IEP PMID:11931836
- Ccl5: implicated via orthology, IEA based on CCL5 (Hsa)
- Ccr1: marker via orthology, IEA based on CCR1 (Hsa)
- Entpd2: marker, IEP PMID:15651265 | marker via orthology, IEA based on ENTPD2 (Hsa)
- RT1-Bb: implicated via orthology, IEA based on HLA-DQB1 (Hsa)
- Foxo1: marker, IEP PMID:29323718
- Gstt1: implicated via orthology, IEA based on GSTT1 (Hsa)
- Utp4 (UTP4 small subunit processome component): implicated via orthology, IEA based on UTP4 (Sce)
- Anxa1: marker, IEP PMID:8755646
- Angpt1: marker, IEP PMID:17935226
- Stat5a: implicated, IDA PMID:30346985
- Smad3 (SMAD family member 3): marker, IEP PMID:25691930; IEP PMID:30346985
- RT1-B: implicated via orthology, IEA based on HLA-DQB1 (Hsa)
- Il10: implicated via orthology, IEA based on IL10 (Hsa) | implicated, IDA PMID:23980370; IMP PMID:24993843
- Slc12a3: marker, IEP PMID:15956070
- Gpc3: marker via orthology, IEA based on GPC3 (Hsa)
- mt-Cytb: marker, IEP PMID:2836123
- Plau (plasminogen activator, urokinase): implicated, IDA PMID:20035854; IMP PMID:23018346 | marker, IEP PMID:20035854 | implicated via orthology, IEA based on PLAU (Hsa)
- Nos2: marker, IEP PMID:10353629; IEP PMID:10784593
- Ccl12: implicated via orthology, IEA based on CCL2 (Hsa)
- Tf: marker, IEP PMID:22464783
- Muc2: marker, IEP PMID:22172882
- Ogg1: marker, IEP PMID:23053977
- Hp: marker via orthology, IEA based on HP (Hsa) | marker, IEP PMID:16968543; IEP PMID:21806828
- Mir122: marker via orthology, IEA based on MIR122 (Hsa)
- Spag9: implicated via orthology, IEA based on SPAG9 (Hsa)
- Tgfbr1: marker, IEP PMID:16009107 | implicated, IMP PMID:15723089 | implicated via orthology, IEA based on TGFBR1 (Hsa)
- Nr1h4: implicated, IMP PMID:15980055; IMP PMID:27993716 | marker, IEP PMID:30308196; IEP PMID:24259407
- Th: marker, IEP PMID:18457899
- Adamts13: marker via orthology, IEA based on ADAMTS13 (Hsa)
- Htr2b: marker, IEP PMID:16936262
- Irf5: marker via orthology, IEA based on IRF5 (Hsa)
- Reg3a: marker via orthology, IEA based on REG3A (Hsa)
- RT1-Db1: implicated via orthology, IEA based on HLA-DRB1 (Hsa)
- Mir200a: marker, IEP PMID:32319630
- Acta2: marker, IEP PMID:29323718
- Gfap: marker, IEP PMID:29323718
- Creb1: implicated, IMP PMID:27279449
- Prkn: marker, IEP PMID:26882442
- Ccn2 (cellular communication network factor 2): marker, IEP PMID:19856102 | implicated, IMP PMID:36469291
- Il17a: marker, IEP PMID:30346985
- Pkhd1: implicated via orthology, IEA based on PKHD1 (Hsa)
- LOC120103161: implicated via orthology, IEA based on IFNA2 (Hsa)
- Adrb1: marker, IEP PMID:19785950
- Otc: marker, IEP PMID:7865721
- Cldn1: marker via orthology, IEA based on CLDN1 (Hsa) | marker, IEP PMID:21620107
- Tnf: marker via orthology, IEA based on TNF (Hsa) | marker, IEP PMID:32626927; IEP PMID:24383550
- Gstm1: implicated via orthology, IEA based on GSTM1 (Hsa) | marker, IEP PMID:20141739
- Il17f: marker, IEP PMID:30346985
- Pparg: implicated, IMP PMID:18594976; IDA PMID:22529699
- Mir145: marker via orthology, IEA based on MIR145 (Hsa) | marker, IEP PMID:27289031
- Selp: marker, IEP PMID:19333758
- Pik3cg: implicated, IMP PMID:29323718
- Azin1: implicated via orthology, IEA based on AZIN1 (Hsa)
- Birc5: marker, IEP PMID:17938867
- Nppb (natriuretic peptide B): marker via orthology, IEA based on NPPB (Hsa)
- Rad50: implicated, IDA PMID:21893185
- Mir30a: marker via orthology, IEA based on MIR30A (Hsa) | implicated, IDA PMID:29587268
- Mir152: marker, IEP PMID:31258681 | marker via orthology, IEA based on MIR152 (Hsa)
- Nfe2l2: implicated, IDA PMID:22732220
- Plat: implicated, IDA PMID:20035854
- Flt1: marker, IEP PMID:11981751
- Myc: marker via orthology, IEA based on MYC (Hsa)
- Pdgfrb: implicated, IMP PMID:15077122; IMP PMID:18466260
- Rhoa: marker, IEP PMID:17596891
- F5: marker via orthology, IEA based on F5 (Hsa) | marker, IEP PMID:17431769 | implicated via orthology, IEA based on F5 (Hsa)
- Cxcl10: marker via orthology, IEA based on CXCL10 (Hsa)
- Mbl2: implicated via orthology, IEA based on MBL2 (Hsa)
- Igf1 (insulin-like growth factor 1): marker, IEP PMID:12800242 | implicated via orthology, IEA based on IGF1 (Hsa) | implicated, IMP PMID:20198635
- Becn1: marker via orthology, IEA based on BECN1 (Hsa)
- Mir223: marker via orthology, IEA based on MIR223 (Hsa)
- Mmp3: marker, IEP PMID:17094476
- Nqo1: implicated, IDA PMID:29078262
- Hnf4a: marker via orthology, IEA based on HNF4A (Hsa)
- Cd38: marker, IEP PMID:16343077
- Fn1 (fibronectin 1): implicated, IMP PMID:15980055 | marker, IEP PMID:19914391
- Col1a2: marker, IEP PMID:7512265
- Bmp4: marker, IEP PMID:16447265
- Pros1: marker, IEP PMID:16995903
- Dag1: marker, IEP PMID:12177244
- Map1lc3a: marker via orthology, IEA based on MAP1LC3A (Hsa)
- F3: marker via orthology, IEA based on F3 (Hsa) | implicated, IMP PMID:34045968
- Phkg2: implicated via orthology, IEA based on PHKG2 (Hsa)
- Il17ra: marker, IEP PMID:30346985
- Ctla4: implicated via orthology, IEA based on CTLA4 (Hsa)
- Rgs2: marker, IEP PMID:19003918
- Arrb2: marker, IEP PMID:17256744 | marker via orthology, IEA based on ARRB2 (Hsa)
- Jak2: marker, IEP PMID:24619965; IEP PMID:26385087 | marker via orthology, IEA based on JAK2 (Hsa)
- Tgfb2 (transforming growth factor, beta 2): marker via orthology, IEA based on TGFB2 (Hsa)
- Icam1: implicated via orthology, IEA based on ICAM1 (Hsa) | marker, IEP PMID:32626927
- Ptn: marker, IEP PMID:18381592
- Ddc: marker, IEP PMID:18457899
- Mtor: marker, IEP PMID:25454463
- Apoa1: marker via orthology, IEA based on APOA1 (Hsa) | implicated, IDA PMID:2123716
- Agt: marker, IEP PMID:21873937
- Afp: marker, IEP PMID:30346985
- Met: marker, IEP PMID:16958060
- Vim: marker, IEP PMID:29323718
- Ace2: marker, IEP PMID:16166274; IEP PMID:19793108
- Il18: marker via orthology, IEA based on IL18 (Hsa)
- Dnmt1: marker, IEP PMID:24211420
- Gsta4: implicated, IDA PMID:23075396
- Kir3dl1: implicated via orthology, IEA based on KIR3DS1 (Hsa)
- Abcb11: implicated via orthology, IEA based on ABCB11 (Hsa)
- Vwf: marker, IEP PMID:7531171 | marker via orthology, IEA based on VWF (Hsa)
- Itgb6: implicated, IMP PMID:18538673 | marker via orthology, IEA based on ITGB6 (Hsa)
- Ifna12l: implicated via orthology, IEA based on IFNA2 (Hsa)
- Reg3b: marker via orthology, IEA based on REG3A (Hsa)
- Mir182: marker, IEP PMID:29323718
- Kcnn4: marker, IEP PMID:27354175
- Vegfa: marker via orthology, IEA based on VEGFA (Hsa)
- Mapk1 (mitogen activated protein kinase 1): marker, IEP PMID:27396351
- Ramp2: marker, IEP PMID:16713642
- Mir193a: marker via orthology, IEA based on MIR193A (Hsa)
- Ccl7 (C-C motif chemokine ligand 7): marker, IEP PMID:17719030
- Slc6a4: implicated via orthology, IEA based on SLC6A4 (Hsa)
- Cygb: implicated, IMP PMID:16581302 | marker, IEP PMID:11320098
- Kdr: marker via orthology, IEA based on KDR (Hsa)
- Sparc: marker, IEP PMID:8786698 | implicated, IMP PMID:18615449
- Grk2: marker, IEP PMID:17256744 | marker via orthology, IEA based on GRK2 (Hsa)
- Krt18: implicated via orthology, IEA based on KRT18 (Hsa) | marker via orthology, IEA based on KRT18 (Hsa) | marker, IEP PMID:21138630
- Krt8: implicated via orthology, IEA based on KRT8 (Hsa)
- Ager: marker via orthology, IEA based on AGER (Hsa) | implicated, IMP PMID:26522143
- Hras: marker via orthology, IEA based on HRAS (Hsa)
- Serpina1: implicated via orthology, IEA based on SERPINA1 (Hsa)
- Gstm2: implicated via orthology, IEA based on GSTM1 (Hsa)
- Fah: implicated, IMP PMID:27510266; IMP (Fah<em15Dlli-/->) PMID:27510266
- Adipoq: marker via orthology, IEA based on ADIPOQ (Hsa)
- Tgfbr2: implicated, IDA PMID:16627068 | marker, IEP PMID:30346985
- Il2: marker, IEP PMID:30346985
- Gdf1: marker via orthology, IEA based on GDF1 (Hsa)
- Alad: marker, IEP PMID:6848403 | marker via orthology, IEA based on ALAD (Hsa)
- Tulp3: implicated via orthology, IEA based on TULP3 (Hsa)
- Cyp3a9: marker, IEP PMID:17973928
- Tlr4 (toll-like receptor 4): marker, IEP PMID:27061671; IEP PMID:26809353 | marker via orthology, IEA based on TLR4 (Hsa) | implicated, IMP PMID:32626927; IDA PMID:22683883
- Csf1r: marker via orthology, IEA based on CSF1R (Hsa)
- LOC120103160: implicated via orthology, IEA based on IFNA2 (Hsa)
- Ifng: implicated via orthology, IEA based on IFNG (Hsa)
- Angpt2: marker, IEP PMID:18978178
- Pecam1: marker via orthology, IEA based on PECAM1 (Hsa)
- Ghr: marker, IEP PMID:12679928
- Igf1r: implicated via orthology, IEA based on IGF1R (Hsa) | marker, IEP PMID:12800242
- Wdr35: marker, IEP PMID:18472094
- B2m: marker, IEP PMID:18777138
- Golm1: marker via orthology, IEA based on GOLM1 (Hsa)
- Pnpla3: implicated via orthology, IEA based on PNPLA3 (Hsa)
- Serpinc1: implicated via orthology, IEA based on SERPINC1 (Hsa)
- C5: implicated via orthology, IEA based on C5 (Hsa)
- Gp1ba: marker via orthology, IEA based on GP1BA (Hsa)
- Tlr2: implicated, IDA PMID:22683883
- Fgfr4: implicated via orthology, IEA based on FGFR4 (Hsa)
- Crp: marker via orthology, IEA based on CRP (Hsa) | marker, IEP PMID:21806828
- Cdk4: marker, IEP PMID:16534847
- Smad1: marker, IEP PMID:16447265
- Edn1: marker, IEP PMID:20628429
- Klkb1: marker, IEP PMID:14986822
- Il27: marker via orthology, IEA based on IL27 (Hsa)
- Parp1: marker via orthology, IEA based on PARP1 (Hsa)
- Rbp4: marker via orthology, IEA based on RBP4 (Hsa) | marker, IEP PMID:17337499
- Acvr2a: marker, IEP PMID:12706302
- Smad4: marker, IEP PMID:19824107
- Hrasl1: marker via orthology, IEA based on HRAS (Hsa)
- Mir126a: marker via orthology, IEA based on MIR126 (Hsa)
- Enpp2: marker, IEP PMID:17850827; IEP PMID:20957682
- Ace: implicated via orthology, IEA based on ACE (Hsa) | marker, IEP PMID:29335866; IEP PMID:28822808; IEP PMID:20400910; 4 more
- Pdcd10: marker via orthology, IEA based on PDCD10 (Hsa)
- RT1-Db2: implicated via orthology, IEA based on HLA-DRB1 (Hsa)
- Vcam1 (vascular cell adhesion molecule 1): marker, IEP PMID:32626927
- Fubp1: marker via orthology, IEA based on FUBP1 (Hsa)
- Mir17: marker, IEP PMID:28177765
- Egfr: marker via orthology, IEA based on EGFR (Hsa)
- Lbp: marker via orthology, IEA based on LBP (Hsa) | marker, IEP PMID:17918268; IEP PMID:33743328
- Fbn1: marker, IEP PMID:14661032
- Reln: marker, IEP PMID:18449964 | marker via orthology, IEA based on RELN (Hsa)
- Pla2g4a: marker, IEP PMID:17459512
- Pdia3: marker via orthology, IEA based on PDIA3 (Hsa) | marker, IEP PMID:24562544
- Vegfc: marker via orthology, IEA based on VEGFC (Hsa)
- Anp32a: implicated via orthology, IEA based on ANP32A (Hsa)
- Igfbp7: marker, IEP PMID:25691930
- Mmp1: marker, IEP PMID:14606082 | implicated, IDA PMID:16124044
- Mpo (myeloperoxidase): implicated via orthology, IEA based on MPO (Hsa)
- Col6a2: marker, IEP PMID:7791542
- Tert: marker, IEP PMID:20353272
- Egr1: marker, IEP PMID:22292946
- Gch1: marker, IEP PMID:16799985
- Fgfr1: implicated, IMP PMID:21543745
- Mfn2: marker, IEP PMID:25369251; IEP PMID:26882442
- Mthfr: implicated via orthology, IEA based on MTHFR (Hsa)
- Stat3: implicated, IDA PMID:30346985
- Ifna5: implicated via orthology, IEA based on IFNA2 (Hsa)
- Il17rc: marker, IEP PMID:30346985
- Smad7: marker via orthology, IEA based on SMAD7 (Hsa)
- Eln: marker, IEP PMID:22223197
- Bak1: marker, IEP PMID:11232245
- Drd4: implicated via orthology, IEA based on DRD4 (Hsa)
- Ggt1: marker via orthology, IEA based on GGT1 (Hsa)

Further genes annotated to more specific terms (52):
- Abca1 (ATP binding cassette subfamily A member 1)
- Abcc2 (ATP binding cassette subfamily C member 2)
- Actg2 (actin gamma 2, smooth muscle)
- Akp3 (alkaline phosphatase 3, intestine, not Mn requiring)
- Aldh2 (aldehyde dehydrogenase 2 family member)
- Alpi (alkaline phosphatase, intestinal)
- Alpl (alkaline phosphatase, biomineralization associated)
- Alpp (alkaline phosphatase, placental)
- Aqp4 (aquaporin 4)
- C3 (complement C3)
- Ca1 (carbonic anhydrase 1)
- Ca2 (carbonic anhydrase 2)
- Cd14 (CD14 molecule)
- Cd68 (Cd68 molecule)
- Cdkn1a (cyclin-dependent kinase inhibitor 1A)
- Cenpb (centromere protein B)
- Cnp (2',3'-cyclic nucleotide 3' phosphodiesterase)
- Cyp2e1 (cytochrome P450, family 2, subfamily e, polypeptide 1)
- Ddr1 (discoidin domain receptor tyrosine kinase 1)
- Ddr2 (discoidin domain receptor tyrosine kinase 2)
- Dnase1 (deoxyribonuclease 1)
- Fabp2 (fatty acid binding protein 2)
- Foxp3 (forkhead box P3)
- Gabrg2 (gamma-aminobutyric acid type A receptor subunit gamma 2)
- Hamp (hepcidin antimicrobial peptide)
- Hhip (Hedgehog-interacting protein)
- Il10ra (interleukin 10 receptor subunit alpha)
- Il12a (interleukin 12A)
- Il12rb1 (interleukin 12 receptor subunit beta 1)
- Il4 (interleukin 4)
- Lbr (lamin B receptor)
- Map3k14 (mitogen-activated protein kinase kinase kinase 14)
- Mmp9 (matrix metallopeptidase 9)
- Msn (moesin)
- Nr1d1 (nuclear receptor subfamily 1, group D, member 1)
- Nr3c1 (nuclear receptor subfamily 3, group C, member 1)
- Nup62 (nucleoporin 62)
- Pde5a (phosphodiesterase 5A)
- Polg (DNA polymerase gamma, catalytic subunit)
- Ppargc1a (PPARG coactivator 1 alpha)
- Ren (renin)
- Rock2 (Rho-associated coiled-coil containing protein kinase 2)
- Rps6kb1 (ribosomal protein S6 kinase B1)
- Sell (selectin L)
- Serpinf1 (serpin family F member 1)
- Slc30a10 (solute carrier family 30, member 10)
- Slco1a1 (solute carrier organic anion transporter family, member 1a1)
- Slco1c1 (solute carrier organic anion transporter family, member 1c1)
- Stat4 (signal transducer and activator of transcription 4)
- Tg (thyroglobulin)
- Tlr9 (toll-like receptor 9)
- Zc3h12a (zinc finger CCCH type containing 12A)

Identifier: DOID:5082
Synonyms: cirrhosis; cirrhosis of liver; hepatic cirrhoses; Hepatic Cirrhosis; Hepatic Fibrosis; liver cirrhoses
Parent terms: is a liver disease; is a Fibrosis
Child terms with annotated genes: Alpers-Huttenlocher syndrome (2); hypermanganesemia with dystonia 1 (1); primary biliary cholangitis (80); alcoholic liver cirrhosis (29)
